# IKZF3 (IKAROS family zinc finger 3)

Organism: Homo sapiens
Source: ChEA3 tissue library, cervix
Content: genes co-expressed with the factor in samples of this tissue

Co-expressed genes (300):
SPN, ITIH5, ZNF264, FAM221A, ZNF793, ZNF429, C2orf92, SCIMP, ZNF829, ZNF383, TSLIG3C, PGM5P2, LRRC57, SYP, IPO5P1, RAB21, ZNF788P, CPAMD8, CCDC30, FBXO27, RUBCN, SSTR2, RP11-586D19.1, DLEC1, FER1L4,
SNAPC1, PLEKHM1P1, SPPL2A, CFAP251, GTF2IRD2, ZC3H12D, ZBTB8B, ZNF101, CD34, CD8A, ZNF141, ZNF677, CHST12, DZANK1, ZNF567, WDR17, ORAI2, ZNF430, GABPB2, LRCH3, KCNJ6, KLF8, CA5A, ASPA, ATP6V0D2,
TRIM69, ZNF345, TIAM1, ZNF20, CA5B, DENND2C, C2, PSD4, TTC39B, SACK1F, KCNE3, PREX2, AC007040.11, ZNF724, BCAS4, ZNF506, SLFN12L, KCNG4, USHBP1, PPM1K, SLC52A1, TBC1D27P, GLB1L3, ZNF487, ALOX12P2,
TIPE3, TAF8, ZNF321P, SLC15A2, NOTCH4, DDX25, FBXL18, RPLP0P2, INMT, YIPF4, ABHD1, TCF23, ZNF253, FER1L5, TAPBPL, PRSS27, PDE4C, COX18, KLRD1, PPP1R13B, ZNF382, C6orf141, RSPH3, PCDHGA8, CFAP107,
KCNA7, DFFB, ZNF439, ZNF674, ZNF273, RP5-1000K24.2, OPA3, SLC24A4, UBXN2A, MR1, SLC19A3, ZNF554, HELB, SLC11A1, ADCY2, DOCK8-AS1, DOP1B, ZNF875, MYL10, ZNF726, PLA2G4C, ADGRF1, ZNF470, KCNK6, ZNF26,
OPRD1, SYT5, ZNF99, SYTL1, SLC34A2, MKNK1, SAR1B, TRAJ39, GFOD2, NMNAT1, ZNF737, TRAPPC4, ERCC4, TNFSF14, ZNF969P, BCAS1, C2orf81, ZSCAN18, DEPDC4, SENP2, CATSPERG, POU2AF1, ZNF843, SORL1, CASP10,
INIP, AP006285.1, AP006285.2, AMD1P4, ZNF268, TANGO2, NPFFR1, TRAV16, ZNF208, HMGN2P46, MX2, PKNOX1, TMEM116, SIGLEC10, ZNF70, IGHVII-30-43, FAM153CP, ZNF716, ATP1A4, RASGRP3, PAK3, GPR157, NIBAN3, AS3MT, GEMIN6,
RP3-499B10.3, C15orf40, CTD-3088G3.8, PRND, STARD10, NLRC3, TNFRSF9, NWD1, CYTH4, DOCK8, FAM177A1, RPS20P22, CFAP91, IQANK1, MYO1F, ENPP6, ZNF490, SULT2A1, RP11-229P13.2, HNRNPA1P54, NOS2P3, TRAJ47, CTD-3187F8.6, PTPN7, TTC7B,
CTD-2554C21.2, CCL28, TMEM106A, CTB-134H23.3, MCF2L2, ZNF274, RP11-58E21.1, LRTOMT, REXO1L1P, SLC36A2, CEACAM1, ZNF611, RP13-198D9.4, CCDC69, CRCP, IGLC6, BCDIN3D, GREB1, ZIM3, TMEM130, SLC25A34, IFT22, RP11-648O15.1, DACT3, MITD1,
ZNF552, ZNF440, RP11-142C4.5, CRX, SLC44A4, AP001342.1, MBD5, GUSBP5, AGXT, ST3GAL2, TRAJ43, CNKSR3, RPS6KA5, PGCKA1, AC092580.2, ZNF765, ANXA4, CCDC24, ZNF432, WTIP, TRGVA, SNX22, FAM151B, CHRNB4, OR10Q2P,
OR14K1, CCL5, CLN8, FUT2, SLC7A7, LSP1P3, OR5AC4P, OR5AK2, RP11-748L13.7, SIGLEC20P, TRAV28, USP9YP14, GTPBP10, ALG11, OLA1P2, OCLN, OR5AN2P, AC111200.2, IGHV3-25, ZNF566, FREM2, FGF7P2, TRAJ28, SCARF1, CROCCP3,
IGLV3-24, FAM157A, PRKAB1, HINFP, DNAI4, ZNF713, HLA-DQA1, PLXDC1, RP11-416K24.1, RPS6P20, TRAV5, BCL9P1, TRAJ21, LAIR1, OR5BB1P, PCDHA9, SH2D3A, TRDJ2, AC008132.13, LILRA6, CCDC125, CCDC150, SNX29P2, ANKRD44, REL
